oligodendroglioma
Homo sapiens, Alliance of Genome Resources disease annotations

A relatively slow-growing glioma that is derived from oligodendrocytes and tends to occur in the cerebral hemispheres, thalamus, or lateral ventricle. They may present at any age, but are most frequent in the third to fifth decades, with an earlier incidence peak in the first decade. Histologically, these tumors are encapsulated, relatively avascular, and tend to form cysts and microcalcifications. Neoplastic cells tend to have small round nuclei surrounded by unstained nuclei. The tumors may vary from well-differentiated to highly anaplastic forms. (From DeVita et al., Cancer: Principles and Practice of Oncology, 5th ed, p2052; Adams et al., Principles of Neurology, 6th ed, p655)

Identifier: DOID:3181
Synonyms: oligodendroblastoma; oligodendroblastomas; oligodendroglial neoplasm; oligodendroglial tumor; oligodendrogliomas; well differentiated oligodendroglioma
Parent terms: is a high grade glioma
Evidence codes: IAGP association of genotype and phenotype; IEP expression pattern

Associated genes (4):
- EGF (epidermal growth factor): implicated, IAGP PMID:17473192
- MGMT (O-6-methylguanine-DNA methyltransferase): implicated, IAGP PMID:15455350
- PTGES3 (prostaglandin E synthase 3): marker, IEP PMID:19347995
- RB1 (RB transcriptional corepressor 1): implicated, IAGP PMID:15970925
